UDP-glucuronate metabolic process
Homo sapiens, Gene Ontology annotations

The chemical reactions and pathways involving UDP-glucuronate, a substance composed of glucuronic acid in glycosidic linkage with uridine diphosphate.

Identifier: GO:0046398
Synonyms: UDP-glucuronate metabolism
Parent terms: is a nucleotide-sugar metabolic process; is a carboxylic acid metabolic process
Child terms with annotated genes: UDP-glucuronate biosynthetic process (1)
Aspect: biological process
Evidence codes: IDA direct assay

Genes annotated directly (1):
- CSGALNACT1 (chondroitin sulfate N-acetylgalactosaminyltransferase 1): involved in, IDA PMID:11514575

Further genes annotated to more specific terms (1):
- UGDH (UDP-glucose 6-dehydrogenase)
